Organism: Homo sapiens
Source: DisGeNET, all sources
Class: Sign or Symptom

Score 0.1 to 0.3 (88):
- ACAT1 (acetyl-CoA acetyltransferase 1)
- ANG (angiogenin)
- ANXA11 (annexin A11)
- APP (amyloid beta precursor protein)
- CFAP410 (cilia and flagella associated protein 410)
- CACNA1A (calcium voltage-gated channel subunit alpha1 A)
- CAMK2B (calcium/calmodulin dependent protein kinase II beta)
- CCNF (cyclin F)
- DAO (D-amino acid oxidase)
- DCTN1 (dynactin subunit 1)
- ECE1 (endothelin converting enzyme 1)
- EIF2S3 (eukaryotic translation initiation factor 2 subunit gamma)
- EIF4G1 (eukaryotic translation initiation factor 4 gamma 1)
- EPHA4 (EPH receptor A4)
- ERBB4 (erb-b2 receptor tyrosine kinase 4)
- AFF2 (ALF transcription elongation factor 2)
- FUS (FUS DNA/RNA binding protein)
- GBA1 (glucosylceramidase beta 1)
- GLE1 (GLE1 RNA export mediator)
- GNAS (GNAS complex locus)
- GRN (granulin precursor)
- HSD17B10 (hydroxysteroid 17-beta dehydrogenase 10)
- HTT (huntingtin)
- HNF4A (hepatocyte nuclear factor 4 alpha)
- HNRNPA1 (heterogeneous nuclear ribonucleoprotein A1)
- NDST1 (N-deacetylase and N-sulfotransferase 1)
- IGF1R (insulin like growth factor 1 receptor)
- KCNJ11 (potassium inwardly rectifying channel subfamily J member 11)
- NEFH (neurofilament heavy chain)
- NEK1 (NIMA related kinase 1)
- PAK3 (p21 (RAC1) activated kinase 3)
- PRKN (parkin RBR E3 ubiquitin protein ligase)
- PFN1 (profilin 1)
- PODXL (podocalyxin like)
- PON1 (paraoxonase 1)
- PON2 (paraoxonase 2)
- PON3 (paraoxonase 3)
- PRKAR1A (protein kinase cAMP-dependent type I regulatory subunit alpha)
- PRPH (peripherin)
- PSEN1 (presenilin 1)
- PSEN2 (presenilin 2)
- PTS (6-pyruvoyltetrahydropterin synthase)
- ATXN2 (ataxin 2)
- SNCA (synuclein alpha)
- SOD1 (superoxide dismutase 1)
- SORL1 (sortilin related receptor 1)
- SPAST (spastin)
- SUOX (sulfite oxidase)
- ABCC8 (ATP binding cassette subfamily C member 8)
- HNF1A (HNF1 homeobox A)
- TSHR (thyroid stimulating hormone receptor)
- UCHL1 (ubiquitin C-terminal hydrolase L1)
- UCP2 (uncoupling protein 2)
- VCP (valosin containing protein)
- TAF15 (TATA-box binding protein associated factor 15)
- SQSTM1 (sequestosome 1)
- VAPB (VAMP associated protein B and C)
- GABBR2 (gamma-aminobutyric acid type B receptor subunit 2)
- MATR3 (matrin 3)
- DNAJC6 (DnaJ heat shock protein family (Hsp40) member C6)
- FIG4 (FIG4 phosphoinositide 5-phosphatase)
- OPTN (optineurin)
- ABCA7 (ATP binding cassette subfamily A member 7)
- TOMM40 (translocase of outer mitochondrial membrane 40)
- DEAF1 (DEAF1 transcription factor)
- PPARGC1A (PPARG coactivator 1 alpha)
- PARK7 (Parkinsonism associated deglycase)
- UNC13A (unc-13 homolog A)
- DNAJC13 (DnaJ heat shock protein family (Hsp40) member C13)
- TARDBP (TAR DNA binding protein)
- CHMP2B (charged multivesicular body protein 2B)
- GIGYF2 (GRB10 interacting GYF protein 2)
- HTRA2 (HtrA serine peptidase 2)
- TBK1 (TANK binding kinase 1)
- UBQLN2 (ubiquilin 2)
- PDE11A (phosphodiesterase 11A)
- WAC (WW domain containing adaptor with coiled-coil)
- ADA2 (adenosine deaminase 2)
- TREM2 (triggering receptor expressed on myeloid cells 2)
- VPS13C (vacuolar protein sorting 13 homolog C)
- VPS35 (VPS35 retromer complex component)
- GLT8D1 (glycosyltransferase 8 domain containing 1)
- PINK1 (PTEN induced kinase 1)
- LRRK2 (leucine rich repeat kinase 2)
- NAGS (N-acetylglutamate synthase)
- C9orf72 (C9orf72-SMCR8 complex subunit)
- BRAT1 (BRCA1 associated ATM activator 1)
- CHCHD10 (coiled-coil-helix-coiled-coil-helix domain containing 10)

Score below 0.1, mostly text-mined (21):
- SLC6A3 (solute carrier family 6 member 3)
- AMY1A (amylase alpha 1A)
- AMY1B (amylase alpha 1B)
- AMY1C (amylase alpha 1C)
- BDNF (brain derived neurotrophic factor)
- CTNNB1 (catenin beta 1)
- DLX4 (distal-less homeobox 4)
- DNTT (DNA nucleotidylexotransferase)
- EIF4EBP1 (eukaryotic translation initiation factor 4E binding protein 1)
- HCRT (hypocretin neuropeptide precursor)
- IRS1 (insulin receptor substrate 1)
- PAEP (progestagen associated endometrial protein)
- REST (RE1 silencing transcription factor)
- LHX3 (LIM homeobox 3)
- SPHK1 (sphingosine kinase 1)
- CCRL2 (C-C motif chemokine receptor like 2)
- PART1 (prostate androgen-regulated transcript 1)
- EIF2AK1 (eukaryotic translation initiation factor 2 alpha kinase 1)
- CCHCR1 (coiled-coil alpha-helical rod protein 1)
- PRDM10 (PR/SET domain 10)
- LIN28A (lin-28 RNA binding posttranscriptional regulator A)

Disease: Agitation
UMLS: C0085631
